Organism: Saccharomyces cerevisiae S288C
Source: Gene Ontology annotations
Aspect: biological process
Evidence codes: IEA electronic annotation

Genes annotated directly (1):
- GGC1 (Ggc1p): involved in, IEA

GO term: guanine nucleotide transmembrane transport
The process in which a guanyl nucleotide is transported across a membrane.
Identifier: GO:1903790
Synonyms: guanyl nucleotide transmembrane transport
Parent terms: is a guanine nucleotide transport; is a purine-containing compound transmembrane transport; is a nucleotide transmembrane transport
